Phenotype: resistance to chemicals: increased (doxepin)
Species: Saccharomyces cerevisiae S288C
Database: Saccharomyces Genome Database phenotype annotations
Parent terms: is a resistance to chemicals: increased

Genes whose perturbation gives this phenotype (9):
- AFT1 (DNA-binding transcription factor AFT1): null, classical genetics, increased tolerance to treatment with doxepin at 390 μM, the MIC99 in liquid media; generally displa PMID:28087837
- FPR4 (peptidylprolyl isomerase FPR4): null, classical genetics, increased tolerance to treatment with doxepin at 390 μM, the MIC99 in liquid media PMID:28087837
- HOS2 (histone deacetylase HOS2): null, classical genetics, increased tolerance to treatment with doxepin at 390 μM, the MIC99 in liquid media PMID:28087837
- MSA1 (Msa1p): null, classical genetics, increased tolerance to treatment with doxepin at 390 μM, the MIC99 in liquid media PMID:28087837
- PGD1 (Pgd1p): null, classical genetics, increased tolerance to treatment with doxepin at 390 μM, the MIC99 in liquid media PMID:28087837
- PUT3 (Put3p): null, classical genetics, increased tolerance to treatment with doxepin at 390 μM, the MIC99 in liquid media PMID:28087837
- RGT1 (Rgt1p): null, classical genetics, increased tolerance to treatment with doxepin at 390 μM, the MIC99 in liquid media PMID:28087837
- RPD3 (histone deacetylase RPD3): null, classical genetics, increased tolerance to treatment with doxepin at 390 μM, the MIC99 in liquid media PMID:28087837
- SSN8 (cyclin-dependent protein serine/threonine kinase regulator SSN8): null, classical genetics, increased tolerance to treatment with doxepin at 390 μM, the MIC99 in liquid media; generally displa PMID:28087837
